microRNA set: GO0047496 vesicle transport along microtubule
Species: Mus musculus
Database: miEAA, miRWalk GO mature

microRNAs (10):
mmu-miR-136-5p mmu-miR-15a-5p mmu-miR-181a-5p mmu-miR-301b-3p mmu-miR-30e-5p mmu-miR-324-3p mmu-miR-425-5p mmu-miR-541-5p mmu-miR-758-3p mmu-miR-7b-5p
